GOBP_REGULATION_OF_PROTEIN_MATURATION
Homo sapiens, MSigDB 2026.2.Hs, GO biological process

regulation of protein maturation

Exact source: GO:1903317

Members (55):
HPSE, ANXA2P2, NKD2, AKT1, SUFU, FGA, NLRC4, TFR2, PLGRKT, S100A10, KLKB1, ADAM8, ANGPTL8, CLEC3B, CCBE1, NLRP7, MYH9, CHAC1, CTSZ, MIR152, GSN, ASTL, SERPINE2, RHBDD1, MMP14,
BAG2, RUNX1, TMEM98, TNP1, THBS1, PLAUR, ENO1, ANXA2, USP17L2, CLN3, RNF139, TNP2, PLAT, FURIN, PLAU, MDM2, SERPINF2, SNX12, F12, GAS1, ACP4, HPN, MAGEA3, PRNP, PRSS37,
MELTF, GSK3B, RASAL2, SERPINE1, LRRK2
